Organism: Xenopus tropicalis
Source: Gene Ontology annotations
Aspect: molecular function
Evidence codes: IEA electronic annotation

Genes annotated directly (1):
- mthfr: enables, IEA

GO term: methylenetetrahydrofolate reductase (NADPH) activity
Catalysis of the reaction: (6S)-5-methyl-5,6,7,8-tetrahydrofolate + NADP+ = (6R)-5,10-methylene-5,6,7,8-tetrahydrofolate + NADPH + H+.
Identifier: GO:0106313
Parent terms: is a methylenetetrahydrofolate reductase [NAD(P)H] activity
